Organism: Homo sapiens
Source: miEAA, miRPathDB GO Biological process mature

microRNAs (14):
- hsa-miR-125a-5p
- hsa-miR-138-5p
- hsa-miR-144-3p
- hsa-miR-153-3p
- hsa-miR-200a-3p
- hsa-miR-200b-3p
- hsa-miR-200c-3p
- hsa-miR-206
- hsa-miR-29b-1-5p
- hsa-miR-376c-3p
- hsa-miR-3925-3p
- hsa-miR-429
- hsa-miR-5589-3p
- hsa-miR-590-5p

microRNA set: lens fiber cell differentiation
